Organism: Mus musculus
Source: miEAA, NPInter mature

microRNAs (13):
- mmu-miR-7239-3p
- mmu-miR-3085-3p
- mmu-miR-193a-3p
- mmu-miR-760-3p
- mmu-miR-488-3p
- mmu-miR-346-5p
- mmu-miR-486a-5p
- mmu-miR-28a-5p
- mmu-miR-147-3p
- mmu-miR-3064-5p
- mmu-miR-193b-3p
- mmu-miR-149-5p
- mmu-miR-210-3p

microRNA set: 1700121C08Rik
